Organism: Mus musculus
Source: Gene Ontology annotations
Aspect: biological process
Evidence codes: IBA biological aspect of ancestor; IEA electronic annotation; IMP mutant phenotype; ISO sequence orthology; ISS sequence or structural similarity

Genes annotated directly (20):
- Washc1 (WASH complex subunit 1): acts upstream of or within, IMP PMID:26965651
- Dbn1 (drebrin 1): involved in, IBA; ISO
- Coro1a (coronin, actin binding protein 1A): acts upstream of or within, IMP (regulates actin filament polymerization) PMID:18836449
- Rasa1 (RAS p21 protein activator 1): involved in, IEA; ISO
- Esam (endothelial cell-specific adhesion molecule): involved in, IEA; ISO
- Pak3 (p21 (RAC1) activated kinase 3): involved in, ISS; ISO
- Ppp1r9a (protein phosphatase 1, regulatory subunit 9A): involved in, ISO
- Hax1 (HCLS1 associated X-1): involved in, IBA; IEA; ISO
- Plekhg2 (pleckstrin homology and RhoGEF domain containing G2): involved in, ISS; IBA; ISO
- Prex1 (phosphatidylinositol-3,4,5-trisphosphate-dependent Rac exchange factor 1): involved in, ISO; IEA
- Hcls1 (hematopoietic cell specific Lyn substrate 1): involved in, IBA; IEA; ISO
- Eln (elastin): acts upstream of or within, IMP PMID:14614988
- Daam2 (dishevelled associated activator of morphogenesis 2): involved in, IEA; ISO
- Arhgap18 (Rho GTPase activating protein 18): involved in, IBA; IEA; ISO
- Lats1 (large tumor suppressor): involved in, ISS; IEA; ISO
- Abitram (actin binding transcription modulator): involved in, IMP PMID:24782708; IBA
- Gba2 (glucosidase beta 2): involved in, IMP PMID:25803043
- Pfn2 (profilin 2): involved in, IBA; ISO; IEA
- Clec2i (C-type lectin domain family 2, member i): acts upstream of or within, IMP PMID:16143319
- Pik3r2 (phosphoinositide-3-kinase regulatory subunit 2): acts upstream of or within, IMP PMID:25217619

Genes annotated directly: involved in, IEA (8):
Arpc2, Arpc5, Arpc5l, Baiap2l1, Cyfip1, Cyfip2, Cyria, Cyrib

Genes annotated directly: involved in, IBA (10):
Fchsd2, Arhgap28, Arhgap40, Cotl1, Dbnl, Fchsd1, Pfn5, Cttn, Pfn1, Pfn3

Further genes annotated to more specific terms (97):
Actr3 Add1 Add2 Add3 Alox15 Arf6 Arfgef1 Avil Bag4 Baiap2 Baiap2l2 Bbs4 Bin1 Capg Capn1 Capza1 Capza1b Capza2 Capza3 Capzb Carmil1 Carmil2 Ccl11 Ccl21a Ccl21b
Ccl24 Ccl26 Cdc42ep1 Cdc42ep2 Cdc42ep3 Cdc42ep4 Cdc42ep5 Cfl1 Cracd Csf3 Dlg1 Eps8 Evl Fer Fhod3 Flii Fmn1 Gm14137 Grb2 Gsn Hip1r Icam1 Kank1 Kank2 Kank3
Kank4 Kirrel1 Lmod1 Lmod2 Lmod3 Map3k1 Mkks Mlst8 Mrtfa Mtor Mtpn Myadm Myo1c Nck1 Nck2 Nckap1 Nckap1l Nphs1 Pecam1 Prkcd Prkce Ptk2b Pycard Rac1 Rdx
Rhoa Rictor Scin Slit2 Snx9 Ssh1 Ssh2 Ssh3 Svil Tlr2 Tmod1 Tmod2 Tmod3 Tmod4 Tmsb15b2 Tmsb4x Tpm1 Twf1 Twf2 Vasp Vil1 Vill

GO term: regulation of actin filament polymerization
Any process that modulates the frequency, rate or extent of the assembly of actin filaments by the addition of actin monomers to a filament.
Identifier: GO:0030833
Synonyms: regulation of actin polymerization
Parent terms: is a regulation of actin polymerization or depolymerization; is a regulation of protein polymerization
Regulates: regulates actin filament polymerization
Child terms with annotated genes: negative regulation of actin filament polymerization (51); positive regulation of actin filament polymerization (56); regulation of barbed-end actin filament capping (6)
